Organism: Mus musculus
Source: MSigDB 2026.2.Mm, BioCarta pathways

Members (9):
- Akt1 (Akt serine/threonine kinase 1)
- Pik3ca (phosphatidylinositol-4,5-bisphosphate 3-kinase catalytic subunit alpha)
- Pik3cg (phosphatidylinositol-4,5-bisphosphate 3-kinase catalytic subunit gamma)
- Pik3r1 (phosphoinositide-3-kinase regulatory subunit 1)
- Plcb1 (phospholipase C, beta 1)
- Plcg1 (phospholipase C, gamma 1)
- Prkca (protein kinase C, alpha)
- Prkcb (protein kinase C, beta)
- Vav1 (vav guanine nucleotide exchange factor 1)

Gene set: BIOCARTA_PLC_PATHWAY
Phospholipase C Signaling Pathway
